Organism: Homo sapiens
Source: DGIdb

Targets (4):
- JAK1 (Janus kinase 1): inhibitor; ChEMBL, GuideToPharmacology
- JAK2 (Janus kinase 2): inhibitor; GuideToPharmacology
- TYK2 (tyrosine kinase 2): inhibitor; ChEMBL, GuideToPharmacology, TTD
- JAK3 (Janus kinase 3): inhibitor; GuideToPharmacology

Compound: BREPOCITINIB
